Organism: Homo sapiens
Source: Harmonizome dataset HMDB Metabolites of Enzymes
Set type: metabolite
Association: protein-metabolite associations by manual literature curation
Measurement: association by literature curation

Genes (39):
- PIGW (phosphatidylinositol glycan anchor biosynthesis class W)
- B3GNT5 (UDP-GlcNAc:betaGal beta-1,3-N-acetylglucosaminyltransferase 5)
- PIGO (phosphatidylinositol glycan anchor biosynthesis class O)
- PLEKHA8 (pleckstrin homology domain containing A8)
- PIGA (phosphatidylinositol glycan anchor biosynthesis class A)
- CD1A (CD1a molecule)
- PIGY (phosphatidylinositol glycan anchor biosynthesis class Y)
- GPAA1 (glycosylphosphatidylinositol anchor attachment 1)
- PIGF (phosphatidylinositol glycan anchor biosynthesis class F)
- LBP (lipopolysaccharide binding protein)
- GLTP (glycolipid transfer protein)
- PIGS (phosphatidylinositol glycan anchor biosynthesis class S)
- PIGH (phosphatidylinositol glycan anchor biosynthesis class H)
- CD1D (CD1d molecule)
- PIGT (phosphatidylinositol glycan anchor biosynthesis class T)
- PLEKHA8P1 (pleckstrin homology domain containing A8 pseudogene 1)
- GM2A (ganglioside GM2 activator)
- PIGP (phosphatidylinositol glycan anchor biosynthesis class P)
- PIGZ (phosphatidylinositol glycan anchor biosynthesis class Z (Gwada blood group))
- PIGK (phosphatidylinositol glycan anchor biosynthesis class K)
- CPTP (ceramide-1-phosphate transfer protein)
- PIGM (phosphatidylinositol glycan anchor biosynthesis class M)
- PIGC (phosphatidylinositol glycan anchor biosynthesis class C)
- CD1E (CD1e molecule)
- PIGB (phosphatidylinositol glycan anchor biosynthesis class B)
- GBGT1 (globoside alpha-1,3-N-acetylgalactosaminyltransferase 1 (FORS blood group))
- PIGN (phosphatidylinositol glycan anchor biosynthesis class N)
- NPC2 (NPC intracellular cholesterol transporter 2)
- CD1C (CD1c molecule)
- PIGG (phosphatidylinositol glycan anchor biosynthesis class G (EMM blood group))
- PIGU (phosphatidylinositol glycan anchor biosynthesis class U)
- PIGQ (phosphatidylinositol glycan anchor biosynthesis class Q)
- PIGX (phosphatidylinositol glycan anchor biosynthesis class X)
- GBA2 (glucosylceramidase beta 2)
- GLTPD2 (glycolipid transfer protein domain containing 2)
- B3GALT5 (beta-1,3-galactosyltransferase 5)
- PIGL (phosphatidylinositol glycan anchor biosynthesis class L)
- CD1B (CD1b molecule)
- PIGV (phosphatidylinositol glycan anchor biosynthesis class V)

Set: Ganglioside GT1c (d18:0/26:0)
Link: http://www.hmdb.ca/metabolites/HMDB12005
